GO term: positive regulation of protein K63-linked deubiquitination
Species: Rattus norvegicus
Database: Gene Ontology annotations
Description: Any process that activates or increases the frequency, rate or extent of protein K63-linked deubiquitination.
Identifier: GO:1903006
Synonyms: up regulation of protein K63-linked deubiquitination; up-regulation of protein K63-linked deubiquitination; upregulation of protein K63-linked deubiquitination
Parent terms: is a positive regulation of protein deubiquitination; is a regulation of protein K63-linked deubiquitination
Regulates: positively regulates protein K63-linked deubiquitination
Aspect: biological process
Evidence codes: IEA electronic annotation; ISO sequence orthology

Genes annotated directly (2):
- Nop53 (NOP53 ribosome biogenesis factor): involved in, IEA; ISO
- Vcp (valosin-containing protein): involved in, IEA; ISO
